Organism: Rattus norvegicus
Source: Rat Genome Database disease ontology annotations
Evidence codes: IDA direct assay; IEP expression pattern; ISO sequence orthology

Genes annotated directly (8):
- Pax2 (paired box 2): ISO from ClinVar PMID:20221250
- Ptger2 (prostaglandin E receptor 2): treatment, IDA PMID:27111626
- Gjb2 (gap junction protein, beta 2): IEP PMID:11900482
- Mapk1 (mitogen activated protein kinase 1): IEP PMID:23698112
- Nos1 (nitric oxide synthase 1): IEP PMID:23766828
- Gja1 (gap junction protein, alpha 1): IEP PMID:11900482
- Cyp19a1 (cytochrome P450, family 19, subfamily a, polypeptide 1): ISO PMID:12050560
- Tgfb1 (transforming growth factor, beta 1): treatment, IEP PMID:24066596

Further genes annotated to more specific terms (20):
Actg2, Adra1a, Bnc2, Col1a1, Col3a1, Eln, Ep300, Flna, Foxf1, Hif1a, Htr2a, Med12, Mmp7, Ngf, Nos3, Optn, Ptgs2, Sin3a, Sod2, Trrap

Disease: urethral obstruction
Partial or complete blockage in any part of the URETHRA that can lead to difficulty or inability to empty the URINARY BLADDER. It is characterized by an enlarged, often damaged, bladder with frequent urges to void.
Identifier: DOID:12577
Synonyms: obstruction of urethra; urethral obstructions
Parent terms: is a urinary tract obstruction; is a urethral disease
Child terms with annotated genes: bladder neck obstruction (16); urethral stricture (4); Congenital Lower Urinary Tract Obstruction (1)
